Organism: Homo sapiens
Source: DisGeNET, all sources
Class: Neoplastic Process

Score 0.1 to 0.3 (1):
BRAF

Score below 0.1, mostly text-mined (29):
EPHB2, IFNA2, NRAS, PDCD1, MAPK1, MAP2K7, CD274, AKT1, B2M, CDKN2A, EZH2, MTOR, IFNG, KRAS, PIK3CA, PIK3CB, PIK3CD, PIK3CG, PTGS2, TERT, MARCHF6, MIR184, MIR34A, MIR1246, MIR3916,
MICA, MIR4654, LOC110806263, H3P10

Disease: Malignant melanoma of conjunctiva
UMLS: C0346360
